asphyxiating thoracic dystrophy 4
Mus musculus, Alliance of Genome Resources disease annotations

An asphyxiating thoracic dystrophy has material basis in compound heterozygous mutation in the TTC21B gene on chromosome 2q24.

Identifier: DOID:0110088
Synonyms: ATD4; short-rib thoracic dysplasia 4 with or without polydactyly; SHORT-RIB THORACIC DYSPLASIA 4 WITH POLYDACTYLY; SRTD4
Parent terms: is a asphyxiating thoracic dystrophy; is a autosomal recessive disease; is a respiratory failure
Evidence codes: IEA electronic annotation

Associated genes (1):
- Ttc21b (tetratricopeptide repeat domain 21B): implicated via orthology, IEA based on TTC21B (Hsa)
